# resistance to chemicals: increased (mefloquine)

Organism: Saccharomyces cerevisiae S288C
Source: Saccharomyces Genome Database phenotype annotations

Genes whose perturbation gives this phenotype (1):
- PBP2 (telomere maintenance protein PBP2): overexpression, classical genetics PMID:9593122

Parent terms: is a resistance to chemicals: increased
